# medullary ray

Organism: Mus musculus
Source: Alliance of Genome Resources curated wild-type expression
Aspect: anatomical structure

Genes expressed here (1):
- Adh1 (alcohol dehydrogenase 1 (class I)): (TS28, RNA in situ) PMID:8892527

Identifier: EMAPA:37906
Parent terms: is a renal medullary capillary
